Gene list: Histamine Effects in Inflammation
Species: Homo sapiens
Database: Enrichr library Elsevier Pathway Collection
Set type: genes taking part in a curated pathway
Resource: http://www.transgene.ru/disease-pathways/

Genes (13):
IL4, CCL5, HDC, HRH4, IL3, HRH2, HRH1, IL1A, CSF2, MAOB, AOC1, HNMT, HRH3
